Organism: Saccharomyces cerevisiae
Source: YeastEnrichr library InterPro Domains 2019
Set type: genes whose proteins contain a domain or belong to a family

Genes (10):
- ASH1 (DNA-binding transcription repressor ASH1)
- DAL80 (Dal80p)
- ECM23 (Ecm23p)
- GAT1 (Gat1p)
- GAT2 (Gat2p)
- GAT3 (Gat3p)
- GAT4 (Gat4p)
- GLN3 (nitrogen-responsive transcriptional regulator GLN3)
- GZF3 (Gzf3p)
- SRD1 (Srd1p)

Gene set: Zinc finger, GATA-type
